# postsynapse

Organism: Danio rerio
Source: Gene Ontology annotations
Aspect: cellular component
Evidence codes: IBA biological aspect of ancestor; IEA electronic annotation; ISS sequence or structural similarity

The part of a synapse that is part of the post-synaptic cell.

Genes annotated directly (2):
- mettl5 (methyltransferase 5, N6-adenosine): located in, ISS; IEA
- scrib (scribble planar cell polarity protein): located in, ISS; IEA

Genes annotated directly: located in, IEA (18):
ap2m1b, pcdh19, p2rx5, tanc1b, tanc1a, p2rx8, ap2m1a, tanc2a, gphnb, cyp46a1.5, cyp46a1.2, tanc2b, p2rx3b, gphna, cyp46a1.3, p2rx3a, npas4a, p2rx4a

Genes annotated directly: is active in, IBA (14):
adgrb3, gabra6b, rgs7bpb, strn4, git1, gabra2a, strn3, gabra6a, gabrg1, gabra1, gabra5, palm1b, palm1a, rgs7bpa

Further genes annotated to more specific terms (266):
gabrb1, chrna9a, grik2, cacng5a, erbin, cttn, lzts3b, grin2cb, grin1a, sh2d5, abhd17c, grik1b, apba2a, sigmar1, sez6a, ptenb, dtnbp1a, shisa9b, samd14, asic1b, adam22, glrba, gabra3, kalrnb, lzts3a,
lrrc4bb, dmd, si:dkey-33c9.6, faim2b, gpr158b, lrrtm4l1, rtn1b, pycr1a, zc4h2, grin3ba, grik3, gabrb4, si:ch73-334d15.4, plppr4a, zdhhc2, neff2, chrm5b, abr, si:dkey-91m11.5, nefla, rph3ab, ank3b, nsmfb, arhgap44b, elfn1b,
gper1, dlg1b, arhgap32a, grin1b, gria2a, chrng, chrna9b, cacng8b, shank2b, shisa7b, camk1a, shank2a, ppp1r9ba, adgrl3.1, ank2a, gria4b, grid2ipb, abhd17ab, chrna8, grik6, glra4b, gria3b, adgrb1a, kcnc1b, htr3a,
nefma, nlgn4xa, lrrc4.1, palmda, camk2d2, kalrna, apba2b, pcdh8.1, kcnd3, lrrtm2, chrnb5b, chrm3b, nr1d1, si:dkey-206f10.1, shank3b, srgap2, grin2ab, kcna4, prrt1, chrm4a, chrnb5a, grik5, apba1a, camk2b2, shank3a,
clstn1, gabbr1b, kcnd2, add2, kcnd1, gabrr3b, grin2da, rab11a, inpp4ab, prickle1b, ppp1r9a, neto2a, gabrb2b, shisa7a, cacna1c, als2a, atad1b, rtn3, dlgap1b, chrm4b, homer2, slitrk3b, ptena, bloc1s6, camk2g1,
lrrtm1, rhoac, grik1a, arhgap33, abhd17aa, cpeb4a, gabbr2, gripap1, grm1b, dnajc6, add3b, add1, grin2bb, iqsec3b, grin2ba, chrna1, cacng3b, grin3a, ptchd4, clstn2b, chrna11, grik4, inpp4aa, tmem108, chrnb1l,
lrrc7, nos1, insyn2ab, cacng4b, grid2, ank3a, camk2b1, chrna10a, neurl1aa, chrm2b, dbnlb, asic1a, tenm2a, clstn2a, ppp1r9ala, gria2b, slc8a2b, homer1b, si:cabz01090165.1, glra3, chrnb2, apba1b, dlgap1a, tenm2b, arhgap32b,
chrna2b, kcnma1a, lrrc4cb, klhl17, shisa9a, gabrr1, kif3b, glra4a, nlgn2a, dnm3a, lrrc4.2, gabrg2, grin3bb, insyn1, dagla, grid1a, bcr, grin2aa, arhgef9a, gabrb2a, chrnb4, gria3a, si:ch211-264f5.8, inaa, kcnc3b,
si:ch211-132f19.7, rtn2a, slitrk1, arhgef9b, ptprda, ube3b, cttnbp2, gabrr2b, elfn1a, eef2k, neto2b, atad1a, chrna4a, cacng8a, cacng7a, dlg4b, chrm1a, atp6ap2, camk2d1, kctd12b, nefmb, caly, dnm1b, arhgap44a, chrm3a,
ank2b, chrm5a, nptna, grm1a, gabra2b, neto1l, kcnb1, chrna10b, gabrb3, chrne, gabrg3, gpr179, dlg2, grin2db, lrrc4ba, farp1, asic1c, utrn, lrrtm4l2, clstn3, gabrr2a, ppp1r9alb, lzts1, iqsec3a, si:ch211-251b21.1,
rnf216, grin2ca, sorcs2, inab, prr7, glra1, chrna3, insyn2aa, cacng2b, elfn2a, grid1b, cspg5a, neurl1ab, gpr158a, shank1, dlg1a

Identifier: GO:0098794
Parent terms: is a cellular anatomical structure; part of synapse
Child terms with annotated genes: dendritic spine (59); postsynaptic membrane (177); postsynaptic endocytic zone (1); postsynaptic endosome (3); postsynapse of neuromuscular junction (1); postsynaptic cytoskeleton (6); postsynaptic specialization (153)
